# oligodendrocyte apoptotic process (GO:0097252)

Organism: Danio rerio
Source: FishEnrichr library GO Biological Process GeneRIF Predicted zscore
Set type: genes predicted for the term from their co-expression with genes already linked to it

Genes (77):
igf2bp1, gli2b, smo, lama1, hcfc1a, cdh2, cad, her8a, selenoh, qkia, yap1, plk1, boc, hells, sp9, ncaph, smarca4a, ttk, aspm, ascl1b, epha4a, vangl2, pik3c2b, gli2a, rhoab,
ascl1a, sox2, dld, frem1b, lamb1a, dbx1b, fgfr1a, mdka, wee1, ahctf1, prpf8, col18a1a, chd8, top2a, nol9, syk, fbn3, ssrp1a, hmmr, zbtb16a, tfap2a, ajuba, rpl36, ambra1b, pard6gb,
neurog1, jmjd6, prmt6, nr2f1a, dla, arhgap1, nusap1, nkx6-2, gli1, nmu, ptmab, naca, sass6, cdk1, scrib, cemip2, isl2a, brca2, cdkn1ca, hoxd4a, aurka, akt2, gar1, ube2ib, fabp7a,
myh9a, greb1
